GO term: epithelial to mesenchymal transition involved in endocardial cushion formation
Species: Homo sapiens
Database: Gene Ontology annotations
Description: A transition where a cardiac epithelial cell loses apical/basolateral polarity, severs intercellular adhesive junctions, degrades basement membrane components and becomes a migratory mesenchymal cell that will contribute to the formation of the endocardial cushion.
Identifier: GO:0003198
Parent terms: is a cardiac epithelial to mesenchymal transition; part of endocardial cushion formation
Aspect: biological process
Evidence codes: IEA electronic annotation; ISS sequence or structural similarity; TAS traceable author statement

Genes annotated directly (9):
- ENG (endoglin): involved in, ISS (occurs in endocardium; occurs in atrioventricular canal; occurs in outflow tract); IEA
- FGF8 (fibroblast growth factor 8): involved in, ISS
- HEY2 (hes related family bHLH transcription factor with YRPW motif 2): involved in, TAS (part of aortic valve morphogenesis; occurs in microvascular endothelial cell) PMID:20951801
- HEYL (hes related family bHLH transcription factor with YRPW motif like): involved in, TAS (part of aortic valve morphogenesis; occurs in microvascular endothelial cell) PMID:20951801; ISS
- NOTCH1 (notch receptor 1): involved in, ISS; IEA
- RBPJ (recombination signal binding protein for immunoglobulin kappa J region): involved in, ISS; IEA
- SMAD4 (SMAD family member 4): involved in, IEA
- SNAI1 (snail family transcriptional repressor 1): involved in, TAS (part of aortic valve morphogenesis; occurs in microvascular endothelial cell) PMID:20951801; ISS; IEA
- SNAI2 (snail family transcriptional repressor 2): involved in, TAS (part of aortic valve morphogenesis) PMID:20951801; TAS (part of aortic valve morphogenesis; occurs in microvascular endothelial cell) PMID:20951801; ISS

Shown not to apply (1):
- BMP4 (bone morphogenetic protein 4): involved in, ISS
